microRNA set: GO0017022 myosin binding
Species: Homo sapiens
Database: miEAA, miRWalk GO mature

microRNAs (33):
- hsa-miR-1-3p
- hsa-miR-146b-5p
- hsa-miR-16-5p
- hsa-miR-221-3p
- hsa-miR-34a-5p
- hsa-miR-484
- hsa-miR-192-5p
- hsa-miR-18a-3p
- hsa-miR-31-3p
- hsa-miR-877-5p
- hsa-miR-296-3p
- hsa-miR-149-5p
- hsa-miR-200c-3p
- hsa-miR-20a-5p
- hsa-miR-124-3p
- hsa-miR-125a-3p
- hsa-mir-31
- hsa-miR-185-5p
- hsa-miR-877-3p
- hsa-miR-15a-5p
- hsa-miR-320c
- hsa-miR-122-5p
- hsa-miR-21-5p
- hsa-miR-155-5p
- hsa-miR-335-5p
- hsa-miR-215-5p
- hsa-miR-10a-5p
- hsa-miR-375-3p
- hsa-miR-133a-3p
- hsa-miR-766-3p
- hsa-miR-31-5p
- hsa-miR-10b-5p
- hsa-miR-9-5p
